# nitric oxide metabolic process

Organism: Drosophila melanogaster
Source: Gene Ontology annotations
Aspect: biological process
Evidence codes: ISS sequence or structural similarity

The chemical reactions and pathways involving nitric oxide, nitrogen monoxide (NO), a colorless gas only slightly soluble in water.

Genes annotated directly (1):
- Sod3 (Superoxide dismutase 3): involved in, ISS

Further genes annotated to more specific terms (3):
- Cpr (Cytochrome P450 reductase)
- Nos (Nitric oxide synthase)
- Marc (Mitochondrial amidoxime reducing component)

Identifier: GO:0046209
Synonyms: nitric oxide metabolism
Parent terms: is a reactive nitrogen species metabolic process
Child terms with annotated genes: nitric oxide biosynthetic process (3)
